GO term: glycerophosphocholine cholinephosphodiesterase activity
Species: Gallus gallus
Database: Gene Ontology annotations
Description: Catalysis of the reaction: sn-glycero-3-phosphocholine + H2O = choline phosphate + glycerol + H+.
Identifier: GO:0047390
Parent terms: is a phosphoric diester hydrolase activity
Aspect: molecular function
Evidence codes: IBA biological aspect of ancestor; IEA electronic annotation

Genes annotated directly (1):
- ENPP6 (ectonucleotide pyrophosphatase/phosphodiesterase 6): enables, IEA; IBA
